Relations of Homo sapiens LRP5L in curated interaction databases, through Pathway Commons

LRP5L interacts with CSNK2B (IntAct/BioGRID) [PMID 21900206]; HNRNPH1 (BioGRID) [PMID 26760575]; PLK1 (IntAct/BioGRID) [PMID 21900206].